Organism: Mus musculus
Source: Mouse Genome Informatics, Mammalian Phenotype annotations of single-gene genotypes

Genes whose perturbation gives this phenotype (11):
- Grem2 (gremlin 2, DAN family BMP antagonist): Grem2<tm1Lex>/Grem2<tm1Lex> PMID:24686385
- Enam (enamelin): Enam<abte>/Enam<+> PMID:15271968; Enam<tm1.1Jcch>/Enam<tm1.1Jcch> PMID:24603688; Enam<tm1.1Jcch>/Enam<+> PMID:24603688
- Fgf10 (fibroblast growth factor 10): Fgf10<tm1Wss>/Fgf10<+> PMID:26321752
- Ltbp3 (latent transforming growth factor beta binding protein 3): Ltbp3<tm1Bdvc>/Ltbp3<tm1Bdvc> PMID:25669657
- Agpat2 (1-acylglycerol-3-phosphate O-acyltransferase 2): Agpat2<Gt(OST438470)Lex>/Agpat2<Gt(OST438470)Lex> PMID:21051554
- Gja1 (gap junction protein, alpha 1): Gja1<M1Jrt>/Gja1<+> PMID:16155213
- Mmp20 (matrix metallopeptidase 20 (enamelysin)): Mmp20<tm1Jdb>/Mmp20<tm1Jdb> PMID:12393861
- Sp6 (trans-acting transcription factor 6): Sp6<tm1.1Ibmm>/Sp6<tm1.1Ibmm> PMID:18297738
- Dmp1 (dentin matrix protein 1): Dmp1<tm1Mis>/Dmp1<tm1Mis> PMID:14966118
- Amelx (amelogenin, X-linked): Amelx<tm1Kul>/Amelx<tm1Kul> PMID:11406633; Amelx<tm1Msnd>/Amelx<tm1Msnd> PMID:16707492; Amelx<tm2Msnd>/Amelx<tm2Msnd> PMID:16707492; 2 more
- Wdr72 (WD repeat domain 72): Wdr72<tm1a(KOMP)Wtsi>/Wdr72<tm1a(KOMP)Wtsi> PMID:25008349

Phenotype: reduced enamel thickness
thin hard coating of the exposed portion of the tooth
Identifier: MP:0002577
Parent terms: is a abnormal enamel morphology
